Gene list: Nephrogenic diabetes insipidus
Species: Homo sapiens
Database: Enrichr library Rare Diseases GeneRIF ARCHS4 Predictions
Set type: genes associated with a disease
Resource: https://www.ncbi.nlm.nih.gov/gene/about-generif

Genes (200):
ACADVL ACTN4 ADAM15 AGPAT2 AKT1 ALDH3B1 ANAPC2 ANXA11 AP1B1 AP5Z1 APH1A AQP2 ARHGEF18 ATP13A1 ATP1A1 ATP2A3 BAG6 BICDL2 BLTP2 BPIFB1 CAPN1 CAPN15 CAPNS1 CCAR2 CCDC17
CCDC78 CD164L2 CD81 CDC42BPG CDH16 CENPB CEP170B CFAP45 CHMP4B CIMIP1 CLASRP CLCN7 CLCNKA CLCNKB CLPTM1 CLUH CORO1B CPSF1 CROCC CSNK1G2 CTDSP1 CXCL17 CYP4B1 CYS1 DCAF15
DHRS9 DNM2 DPP7 DUS1L EGF ELF3 ELMO3 EML3 ENGASE EPAS1 EPHX1 ERF ESRRA FAM120A FAM3D FAM53B FBRS FBXW5 FLII FOXJ1 FXYD3 GAK GAS2L2 GIPC1 GNB2
GRK2 GSN HSD11B2 INF2 INO80E INPPL1 INTS1 ISY1-RAB43 JUP KCNJ1 KDM5C KHNYN KIAA2013 KLF13 KLF5 LEMD2 LENG8 LRP10 LRRC46 MAF1 MAP3K11 MAPKAPK2 MGAT1 MINK1 MOGS
MVP MXD4 MYH14 MYO1C NELFB NFE2L1 NHERF2 NHSL3 NOP53 NOP9 NPEPL1 NUCB1 OGDH OGFR PACSIN2 PCNX3 PFKL PHRF1 PIEZO1 PLXNB2 PNPLA2 PNPLA6 PPP1R12C PPP1R16A PPP6R1
PRR15 PTPA PWWP2B RAB1B RAB35 RAB5C RALGDS REPIN1 RER1 RETSAT REXO1 RPS6KA4 RUSF1 RXRA SART1 SBF1 SBNO2 SCAMP2 SCNN1A SCNN1B SDF4 SEC61A1 SEPTIN9 SF1 SGSM3
SH3GLB2 SLC12A1 SLC12A7 SLC22A12 SLC22A6 SLC34A1 SLC38A10 SLC44A4 SLC9A3 SMARCD2 SMG5 SNRNP70 SSBP4 SSH3 ST14 ST6GALNAC6 STAT6 SUN2 SZRD1 TAF1C TAOK2 TBC1D9B TJP3 TLE5 TMBIM1
TMEM127 TMEM129 TMEM190 TMEM259 TMEM72 TRABD TRIM8 TSPAN1 TUBB4B U2AF2 UBTF UMOD UNC93B1 UPF1 USF2 USP19 VILL WDR38 WDR81 WDTC1 WFDC2 XAB2 ZDHHC1 ZDHHC5 ZNF865
